# FTCD

Organism: Homo sapiens
Source: miEAA, miRTarBase mature

microRNAs (11):
- hsa-miR-483-3p
- hsa-miR-193b-5p
- hsa-miR-1976
- hsa-miR-6855-5p
- hsa-miR-3170
- hsa-miR-4722-3p
- hsa-miR-335-5p
- hsa-miR-6747-3p
- hsa-miR-668-3p
- hsa-miR-7155-5p
- hsa-miR-6727-3p
